GO term: DNA-3-methyladenine glycosylase activity
Species: Escherichia coli K-12
Database: Gene Ontology annotations
Description: Catalysis of the reaction: DNA containing 3-methyladenine + H2O = DNA with abasic site + 3-methyladenine. This reaction is the hydrolysis of DNA by cleavage of the N-C1' glycosidic bond between the damaged DNA 3-methyladenine and the deoxyribose sugar to remove the 3-methyladenine, leaving an abasic site.
Identifier: GO:0008725
Synonyms: DNA-3-methyladenine glycosylase I activity
Parent terms: is a DNA-3-methylbase glycosylase activity
Aspect: molecular function
Evidence codes: EXP inferred from experiment; IBA biological aspect of ancestor; IEA electronic annotation

Genes annotated directly (2):
- alkA (DNA-3-methyladenine glycosylase 2): enables, IBA
- tag (3-methyl-adenine DNA glycosylase I, constitutive): enables, EXP PMID:3536857; EXP PMID:3536912; IEA
